EDF1
Homo sapiens, Harmonizome dataset Pathway Commons Protein-Protein Interactions

endothelial differentiation-related factor 1. This gene encodes a protein that may regulate endothelial cell differentiation, lipid metabolism, and hormone-induced cardiomyocyte hypertrophy. The encoded protein has also been found to act as a transcriptional coactivator by interconnecting the general transcription factor TATA element-binding protein (TBP) and gene-specific activators. Alternate splicing results in multiple transcript variants. [provided by RefSeq, Jul 2013] (NCBI Entrez Gene Database, 8721)

Link: http://www.ncbi.nlm.nih.gov/gene/8721
Set type: interacting protein
Association: protein-protein associations from low-throughput or high-throughput protein-protein interaction data
Measurement: association by data aggregation

Genes (21):
ATF1, ATF2, CALM1, CEBPA, CREB1, ESR1, FOS, IDH3G, JUN, MAPK6, NR1H3, NR5A1, NR5A2, NRL, PPARG, PRKCA, RXRA, TAF1, TBP, UBC, UBE2I
